# hsa-miR-4448

Organism: Homo sapiens
Source: DIANA-TarBase v9

Targets supported by HITS-CLIP (54):
- ACBD7 (acyl-CoA binding domain containing 7)
- ACSS2 (acyl-CoA synthetase short chain family member 2)
- CNOT12 (CCR4-NOT transcription complex subunit 12)
- COMT (catechol-O-methyltransferase)
- DLG1 (discs large MAGUK scaffold protein 1)
- DYNC1H1 (dynein cytoplasmic 1 heavy chain 1)
- ECM1 (extracellular matrix protein 1)
- EIF3H (eukaryotic translation initiation factor 3 subunit H)
- ENSG00000285330
- ERBB2 (erb-b2 receptor tyrosine kinase 2)
- GRB10 (growth factor receptor bound protein 10)
- GUCY1B1 (guanylate cyclase 1 soluble subunit beta 1)
- HERPUD2 (HERPUD family member 2)
- HNRNPUL2 (heterogeneous nuclear ribonucleoprotein U like 2)
- HNRNPUL2-BSCL2 (HNRNPUL2-BSCL2 readthrough (NMD candidate))
- HSPA4 (heat shock protein family A (Hsp70) member 4)
- KDM5B (lysine demethylase 5B)
- LAPTM4B (lysosomal protein transmembrane 4 beta)
- LLGL1 (LLGL scribble cell polarity complex component 1)
- LRATD2 (LRAT domain containing 2)
- LRBA (LPS responsive beige-like anchor protein)
- LRRC8D (leucine rich repeat containing 8 VRAC subunit D)
- MARK3 (microtubule affinity regulating kinase 3)
- MED1 (mediator complex subunit 1)
- NALCN (sodium leak channel, non-selective)
- NECAB1 (N-terminal EF-hand calcium binding protein 1)
- NSMF (NMDA receptor synaptonuclear signaling and neuronal migration factor)
- PACSIN1 (protein kinase C and casein kinase substrate in neurons 1)
- PGRMC1 (progesterone receptor membrane component 1)
- PLA2G12A (phospholipase A2 group XIIA)
- PPP1R14B (protein phosphatase 1 regulatory inhibitor subunit 14B)
- PRAG1 (PEAK1 related, kinase-activating pseudokinase 1)
- PXN (paxillin)
- RAD21 (RAD21 cohesin complex component)
- RAF1 (Raf-1 proto-oncogene, serine/threonine kinase)
- RIF1 (replication timing regulatory factor 1)
- RIMS2 (regulating synaptic membrane exocytosis 2)
- RPL34 (ribosomal protein L34)
- SLC25A5 (solute carrier family 25 member 5)
- SLC60A1 (solute carrier family 60 member 1)
- SLC6A8 (solute carrier family 6 member 8)
- SPTBN1 (spectrin beta, non-erythrocytic 1)
- SUCO (SUN domain containing ossification factor)
- SYPL1 (synaptophysin like 1)
- TCP1 (t-complex 1)
- TFAP2C (transcription factor AP-2 gamma)
- TJP1 (tight junction protein 1)
- TSHZ1 (teashirt zinc finger homeobox 1)
- UBE2Z (ubiquitin conjugating enzyme E2 Z)
- UNC13C (unc-13 homolog C)
- WDR1 (WD repeat domain 1)
- XPO1 (exportin 1)
- XPOT (exportin for tRNA)
- XRCC6 (X-ray repair cross complementing 6)

Targets supported by PAR-CLIP (179):
AARS1, ADNP, AIG1, AKT3, ANKFY1, ANKRD52, AP1B1, AP1G1, AP3M1, ATP1B1, ATXN7-1, AURKA, AURKB, B4GALT5, BICD2, BRWD3, C1orf198, C21orf91, CC2D1B, CCAR1, CCND2, CCNI, CDIN1, CDK13, CDK2,
CENPE, CHD1, CLCN3, CLDN4, CLIP3, CLOCK, CMPK1, CNGA2, CUX1, CYTH1, DDX21, DENND4C, DENND5B, DMD, DYNLT1, EBF1, EEF2, ELF1, ENSG00000258311, ENSG00000285304, ETF1, F11R, FADS2, FAT2, FOXK1,
FTL, GALNT5, GATAD1, GNAI2, GNAI3, GOLGA6D, GRSF1, H1-4, H2AC12, H2BC3, HDAC9, HIPK1, HMGB2, HNRNPC, HNRNPD, HNRNPUL1, HOXB7, HSPA4L, ICAM1, IER3, INSR, IST1, ITM2B, KLC1, KLF10,
KLF11, LDHA, LDLR, LGI2, LIN7C, LPP, LTA4H, MAP2K6, MASTL, MATCAP1, MGA, MSL3, MT-CO3, MTHFD1L, MTMR4, MYL6, NACC1, NAP1L2, NAPG, NR3C1, NRXN1, NSD2, NSD3, NUP153, NUP58,
OPA1, OPLAH, PAG1, PARP1, PARP14, PBRM1, PHF20L1, PIM2, PLA1A, PLXNA2, POGZ, POLK, POLR2C, PPP2CA, PREX1, PRPF8, PTBP2, PTK7, PTPN22, QKI, RAB5B, RBM18, RGS1, RIC1, RIOK3,
RIPK2, RNASEH2A, ROCK1, RPA1, RPS11, RPS25, RRAGC, RRN3, RSBN1L, RUBCN, SACK1C, SAMD8, SLC4A7, SLIT3, SLMAP, SMC1A, SPPL3, SPRED2, SRSF2, STAG2, STARD4, STIP1, STK26, STXBP5, SUOX,
TCF3, TERF2IP, TET3, TMPPE, TNRC6A, TNRC6B, TOR1AIP2, TP53INP1, TSLIG2, TXLNA, UBE2H, UBR3, UBR5, UHMK1, UPF1, USP34, VCF1, VPS50, WWTR1, YES1, YTHDF1, ZDHHC4, ZFAND5, ZFR, ZNF217,
ZNF318, ZNF608, ZNF805, ZPR1
